Relations of Homo sapiens PAK1 in curated interaction databases, through Pathway Commons

PAK1 interacts with ABI3 (BioGRID/HPRD) [PMID 11956071]; ACP2 (IntAct) [PMID 32814053]; ACSL5 (IntAct/BioGRID) [PMID 31980649]; ACTA1 (HPRD) [PMID 9298982]; ACVR1 (BIND/HPRD) [PMID 15761153]; ACVR2B (BioGRID) [PMID 33961781]; ADD1 (IntAct) [PMID 32814053]; AIFM1 (IntAct/BioGRID) [PMID 31980649]; AKAP12 (IntAct/BioGRID) [PMID 31980649]; AKT1 (IntAct/BioGRID/HPRD) [PMID 12138087, 14749719, 15784622, 23397142, 24886428]; APP (BioGRID) [PMID 21832049]; ARHGDIA (BIND/BioGRID) [PMID 15225553, 27835684]; ARHGEF2 (BioGRID) [PMID 14970201]; ARHGEF6 (IntAct/BioGRID/HPRD) [PMID 9659915, 11157752, 21900206, 23455922, 28514442, 31980649 and 3 more]; ARHGEF7 (IntAct/BioGRID/HPRD) [PMID 11157752, 12006652, 16101281, 16407834, 16492808, 16628223 and 11 more]; ARL1 (IntAct/BioGRID) [PMID 31980649]; ARPC1B (BioGRID/HPRD) [PMID 14749719]; ARPC5L (IntAct/BioGRID) [PMID 31980649]; ASPH (IntAct/BioGRID) [PMID 31980649]; ATG5 (IntAct) [PMID 17353931]; BAD (BioGRID/HPRD) [PMID 10611223, 15784622, 15849194, 19667065]; BAIAP2 (BioGRID/HPRD) [PMID 11130076, 14970201]; BCL6 (BioGRID) [PMID 19487462]; BMPR1B (BIND/HPRD) [PMID 15761153]; BMX (BioGRID/HPRD) [PMID 11382770].
PAK1 interacts with BRSK1 (BioGRID) [PMID 22669945]; BTG3 (IntAct) [PMID 35914814]; C11orf54 (IntAct) [PMID 32814053]; CAD (IntAct/BioGRID) [PMID 31980649]; CASP1 (HPRD) [PMID 15561713]; CAV1 (IntAct) [PMID 24625804]; CDC42 (BIND/IntAct/DIP/BioGRID/HPRD) [PMID 7744004, 8107774, 9535855, 9705280, 10360579, 10684602 and 25 more]; CDK11A (BioGRID/HPRD) [PMID 12624090]; CDK11B (IntAct/HPRD) [PMID 12624090, 16413544]; CDK5 (BioGRID/HPRD) [PMID 11604394]; CDK5R1 (HPRD) [PMID 11604394]; CHORDC1 (BioGRID) [PMID 19910486]; CIB1 (IntAct) [PMID 16061695]; COL1A1 (HPRD) [PMID 10772928]; CPLANE1 (IntAct/BioGRID) [PMID 20936779]; CPT1A (IntAct/BioGRID) [PMID 31980649]; CSNK2A1 (HPRD) [PMID 10938077]; CSNK2A2 (HPRD) [PMID 10938077]; CTTN (IntAct) [PMID 18344974]; CYC1 (IntAct/BioGRID) [PMID 31980649]; DBN1 (IntAct/BioGRID) [PMID 31980649]; DDB1 (IntAct/BioGRID) [PMID 31980649]; DKC1 (BIND) [PMID 12944407, 15864311]; DNAJA1 (IntAct/BioGRID) [PMID 31980649]; DNAJA2 (IntAct/BioGRID) [PMID 31980649].
PAK1 interacts with DPM1 (IntAct/BioGRID) [PMID 31980649]; DSCAM (HPRD) [PMID 15169762]; DSCR9 (IntAct) [PMID 35914814]; DYNLL1 (IntAct/DIP/BioGRID/HPRD) [PMID 15193260, 17389360, 21988832, 32814053]; DYNLL2 (BioGRID) [PMID 21988832]; DYRK1B (IntAct/BioGRID) [PMID 20936779]; EGFR (BIND/IntAct/BioGRID/HPRD) [PMID 10954714, 12522133, 24658140, 25402006, 31980649]; EIF3E (IntAct/DIP) [PMID 17389360]; ELF3 (BioGRID) [PMID 17491012]; ERBB2 (BioGRID/HPRD) [PMID 9774445]; ESR1 (BioGRID/HPRD) [PMID 12374744, 16452229]; FAAP20 (IntAct) [PMID 32814053]; FAM50A (BioGRID) [PMID 35831314]; FANCD2 (IntAct/BioGRID) [PMID 31980649]; FBXO28 (IntAct/BioGRID) [PMID 23455922, 28514442, 33961781]; FGB (IntAct/BioGRID) [PMID 28514442, 33961781]; FLNA (IntAct/DIP/HPRD) [PMID 12198493, 17389360]; FOXL2 (HPRD) [PMID 12560069]; FOXO1 (HPRD) [PMID 10358014]; FRS2 (HPRD) [PMID 12154000]; FSD1 (IntAct/BioGRID) [PMID 28514442, 33961781]; GCN1 (IntAct/BioGRID) [PMID 31980649]; GIT1 (IntAct/BioGRID) [PMID 16628223, 23455922, 25852190, 31980649]; GIT2 (IntAct/BioGRID/HPRD) [PMID 11157752, 12006652, 16628223, 25852190, 31980649, 35271311]; GNB1 (BioGRID) [PMID 12887923].
PAK1 interacts with GRB10 (IntAct) [PMID 32814053]; GRB2 (BIND/BioGRID/HPRD) [PMID 10954714, 12522133]; GSN (IntAct/BioGRID) [PMID 31980649]; H2AX (IntAct/BioGRID) [PMID 25852190]; H3C1 (BioGRID) [PMID 12151336]; H3C10 (BioGRID) [PMID 12151336]; H3C11 (BioGRID) [PMID 12151336]; H3C12 (BioGRID) [PMID 12151336]; H3C2 (BioGRID) [PMID 12151336]; H3C3 (BioGRID) [PMID 12151336]; H3C4 (BioGRID) [PMID 12151336]; H3C6 (BioGRID) [PMID 12151336]; H3C7 (BioGRID) [PMID 12151336]; H3C8 (BioGRID) [PMID 12151336]; H4C1 (BIND/BioGRID) [PMID 15864311]; H4C11 (BIND/BioGRID) [PMID 15864311]; H4C12 (BIND/BioGRID) [PMID 15864311]; H4C13 (BIND/BioGRID) [PMID 15864311]; H4C14 (BIND/BioGRID) [PMID 15864311]; H4C15 (BIND/BioGRID) [PMID 15864311]; H4C16 (BIND/BioGRID) [PMID 15864311]; H4C2 (BIND/BioGRID) [PMID 15864311]; H4C3 (BIND/BioGRID) [PMID 15864311]; H4C4 (BIND/BioGRID) [PMID 15864311]; H4C5 (BIND/BioGRID) [PMID 15864311].
PAK1 interacts with H4C6 (BIND/BioGRID) [PMID 15864311]; H4C8 (BIND/BioGRID) [PMID 15864311]; H4C9 (BIND/BioGRID) [PMID 15864311]; HACE1 (BioGRID) [PMID 29362425]; HDAC4 (BioGRID) [PMID 27684187]; HDLBP (BioGRID) [PMID 35831314]; HGS (BioGRID/HPRD) [PMID 11397816]; HIGD1A (IntAct/BioGRID) [PMID 31980649]; HIGD1C (IntAct/BioGRID) [PMID 31980649]; HLA-A (IntAct/BioGRID) [PMID 31980649]; HLA-B (IntAct/BioGRID) [PMID 31980649]; HLA-C (IntAct/BioGRID) [PMID 31980649]; HNRNPAB (IntAct/DIP) [PMID 17389360]; HSD17B12 (IntAct/BioGRID) [PMID 31980649]; HSP90AA1 (IntAct/BioGRID) [PMID 20936779]; HSPA1A (BioGRID) [PMID 31980649]; HSPA1B (BioGRID) [PMID 31980649]; HSPA2 (BioGRID) [PMID 33961781]; HSPA6 (IntAct/BioGRID) [PMID 31980649]; HSPA7 (IntAct/BioGRID) [PMID 31980649]; HSPA8 (IntAct/BioGRID) [PMID 31980649, 32687490]; HSPB1 (IntAct/BioGRID) [PMID 31980649]; ICAM1 (IntAct/BioGRID) [PMID 28514442, 33961781]; IKBKE (IntAct) [PMID 17353931]; ILKAP (BioGRID) [PMID 26344197].
PAK1 interacts with IVNS1ABP (IntAct/BioGRID) [PMID 31980649]; KEAP1 (IntAct/BioGRID) [PMID 35044719]; KLHL20 (IntAct) [PMID 32814053]; LASP1 (IntAct) [PMID 32814053]; LIMA1 (IntAct/BioGRID) [PMID 31980649]; LIMK1 (IntAct/BioGRID/HPRD) [PMID 7618083, 9737968, 10559936]; LPXN (IntAct/BioGRID) [PMID 28514442, 33961781]; LRRK2 (IntAct) [PMID 21454543]; LYN (BioGRID) [PMID 23503679]; MAP2K1 (HPRD) [PMID 9351825]; MAP3K1 (BioGRID) [PMID 12228228]; MAPK1 (HPRD) [PMID 15542607]; MAPK11 (IntAct) [PMID 32814053]; MAPK14 (BioGRID) [PMID 18586681]; MAPK4 (BioGRID) [PMID 33961781]; MAT2B (BioGRID) [PMID 35831314]; MBP (HPRD) [PMID 14579272, 15784622]; MGST1 (IntAct/BioGRID) [PMID 31980649]; MMS19 (IntAct/BioGRID) [PMID 31980649]; MRPL19 (BIND) [PMID 12944407, 15652748, 15735674, 15864311, 15975516]; MYLK (BioGRID/HPRD) [PMID 10092231]; MYNN (IntAct/BioGRID) [PMID 20936779]; MYO6 (BioGRID) [PMID 9852149]; NANOS1 (BioGRID) [PMID 33961781]; NCF1 (BIND/HPRD) [PMID 12855698, 15225553].
PAK1 interacts with NCK1 (BIND/BioGRID/HPRD) [PMID 8824201, 9755165, 9846482, 9851874, 10026169, 10330411 and 6 more]; NCK2 (IntAct/BioGRID/HPRD) [PMID 10026169, 11557983, 15784622, 23455922, 25416956, 26186194 and 7 more]; NF2 (BIND/IntAct/HPRD) [PMID 14580336, 21481793]; NFE2L1 (IntAct) [PMID 35044719]; NHERF2 (BioGRID) [PMID 33961781]; NOD1 (IntAct) [PMID 32814053]; NOTCH1 (IntAct) [PMID 33189893]; OR2K2 (IntAct/BioGRID) [PMID 28514442, 33961781]; OTX2 (IntAct) [PMID 32814053]; OXSR1 (HPRD) [PMID 14707132]; PAK1IP1 (BioGRID/HPRD) [PMID 11371639]; PAK2 (IntAct/BioGRID) [PMID 23455922, 31980649, 32707033]; PAK3 (BioGRID) [PMID 35271311]; PAQR3 (BioGRID) [PMID 33961781]; PARP3 (BioGRID) [PMID 33961781]; PCBP1 (IntAct/DIP) [PMID 17389360]; PDP1 (IntAct/BioGRID) [PMID 31980649]; PDPK1 (HPRD) [PMID 10995762]; PGAM5 (IntAct/BioGRID) [PMID 31980649]; PGM1 (IntAct/DIP) [PMID 17389360]; PIK3CB (IntAct) [PMID 25843002]; PKLR (BioGRID) [PMID 12006652]; PLCG1 (BioGRID/HPRD) [PMID 12085993]; PLEKHA4 (BioGRID) [PMID 31091453]; PLK1 (IntAct) [PMID 20869364].
PAK1 interacts with PML (BioGRID) [PMID 34795231]; PNKD (IntAct) [PMID 32814053]; POLR2B (IntAct/BioGRID) [PMID 31980649]; POU3F1 (BioGRID) [PMID 33961781]; PPAT (BioGRID) [PMID 26344197]; PPM1A (BioGRID) [PMID 18586681]; PPP1CA (BioGRID) [PMID 18586681]; PPP2CA (BioGRID) [PMID 18586681]; PRKCD (HPRD) [PMID 16033904]; PRKCZ (IntAct) [PMID 23175184]; PRPS1 (IntAct/BioGRID) [PMID 31980649]; PRPS2 (IntAct/BioGRID) [PMID 31980649]; PRPSAP1 (IntAct/BioGRID) [PMID 31980649]; PRPSAP2 (IntAct/BioGRID) [PMID 31980649]; PSAP (IntAct/BioGRID) [PMID 31980649]; PXN (IntAct/BioGRID/HPRD) [PMID 10330411, 12006652, 31980649, 35831314]; PYCARD (IntAct/BioGRID) [PMID 25402006]; RAC1 (BIND/IntAct/DIP/BioGRID/HPRD) [PMID 7744004, 8107774, 9535855, 11030651, 11130076, 11134022 and 52 more]; RAC2 (IntAct) [PMID 14521508]; RAC3 (IntAct/BioGRID) [PMID 14521508, 31871319]; RAF1 (IntAct/BioGRID/HPRD) [PMID 11733498, 17097642]; RCN2 (IntAct/BioGRID) [PMID 31980649]; RELA (BioGRID) [PMID 26036343]; RFFL (IntAct) [PMID 32814053]; RHOG (IntAct) [PMID 33513601].
PAK1 interacts with RHOJ (IntAct/BioGRID/HPRD) [PMID 10967094, 14521508, 28514442, 31871319, 32814053, 33961781]; RHOQ (IntAct/BioGRID) [PMID 14521508, 31871319]; RHOU (BIND/IntAct/BioGRID/HPRD) [PMID 14521508, 15350535, 15556869, 18086875, 26598620, 31871319]; RHOV (BioGRID) [PMID 31871319]; RIOK1 (IntAct/BioGRID) [PMID 31980649]; RIT1 (IntAct) [PMID 29734338]; RPL27A (IntAct/DIP) [PMID 17389360]; RPL7A (IntAct/DIP) [PMID 17389360]; RPS6KB1 (IntAct) [PMID 23175184]; RUVBL1 (IntAct/BioGRID) [PMID 31980649]; RUVBL2 (IntAct/BioGRID) [PMID 31980649]; RYBP (BioGRID) [PMID 33961781]; SCRIB (IntAct/BioGRID) [PMID 31980649, 33961781, 35831314]; SEC24C (BioGRID) [PMID 35831314]; SEMA4G (IntAct) [PMID 32814053]; SETX (IntAct/BioGRID) [PMID 28514442, 33961781]; SH3KBP1 (IntAct/BioGRID) [PMID 16407834]; SHC1 (HPRD) [PMID 15688026]; SLC16A3 (IntAct/BioGRID) [PMID 31980649]; SLC25A1 (IntAct/BioGRID) [PMID 31980649]; SLC25A11 (IntAct/BioGRID) [PMID 31980649]; SLC25A22 (IntAct/BioGRID) [PMID 31980649]; SLC25A3 (IntAct/BioGRID) [PMID 31980649]; SLC25A4 (IntAct/BioGRID) [PMID 31980649]; SLC25A41 (IntAct/BioGRID) [PMID 26186194, 28514442, 33961781].
PAK1 interacts with SLC25A5 (IntAct/BioGRID) [PMID 31980649]; SLC25A6 (IntAct/BioGRID) [PMID 31980649]; SLC39A7 (IntAct/BioGRID) [PMID 31980649]; SLC3A2 (IntAct/BioGRID) [PMID 31980649]; SLC7A5 (IntAct/BioGRID) [PMID 31980649]; SMAD1 (BIND/HPRD) [PMID 15761153]; SMAD2 (BIND/HPRD) [PMID 15761153]; SMAD4 (BIND/HPRD) [PMID 15761153]; SMURF1 (BIND/HPRD) [PMID 15761153]; SNCA (BioGRID) [PMID 36634849]; SNW1 (IntAct/BioGRID) [PMID 20467437]; SNX27 (BioGRID) [PMID 34315543]; SORBS2 (HPRD) [PMID 15784622]; SOX2 (IntAct/BioGRID) [PMID 28514442, 33961781]; SPEN (BIND) [PMID 15824732]; SPSB1 (IntAct) [PMID 32814053]; SRGAP2 (IntAct) [PMID 20810653]; SRSF2 (IntAct/DIP) [PMID 17389360]; SRSF5 (IntAct/DIP) [PMID 17389360]; STX11 (IntAct) [PMID 32814053]; SYN1 (HPRD) [PMID 12237306]; SYNCRIP (IntAct) [PMID 32814053]; TAS2R41 (IntAct/BioGRID) [PMID 26186194, 28514442]; TAX1BP3 (BioGRID) [PMID 33961781]; TBCB (IntAct/DIP) [PMID 17389360].
PAK1 interacts with TCAP (IntAct) [PMID 32814053]; TCP10L (IntAct) [PMID 32814053]; TECR (IntAct/BioGRID) [PMID 31980649]; TEX12 (IntAct) [PMID 32814053]; TGFBR1 (BIND/BioGRID/HPRD) [PMID 15761153]; TGFBR2 (BIND/BioGRID/HPRD) [PMID 15761153]; TGM2 (IntAct/BioGRID) [PMID 21900206]; TIMM17B (IntAct) [PMID 32814053]; TMEM161A (IntAct/BioGRID) [PMID 31980649]; TMEM33 (IntAct/BioGRID) [PMID 31980649]; TNFRSF10B (IntAct) [PMID 25843002]; TNFSF10 (IntAct) [PMID 25843002]; TPT1 (BioGRID) [PMID 35831314]; TRIM27 (BioGRID) [PMID 33251042]; TRIM67 (BioGRID) [PMID 36215168]; TSACC (IntAct) [PMID 32814053]; TTC12 (IntAct) [PMID 32814053]; TUBA1A (IntAct/BioGRID) [PMID 31980649]; TUBA1B (IntAct/BioGRID) [PMID 31980649]; TUBA1C (IntAct/BioGRID) [PMID 31980649]; TUBA3C (IntAct/BioGRID) [PMID 31980649]; TUBA3D (IntAct) [PMID 31980649]; TUBA3E (IntAct/BioGRID) [PMID 31980649]; TUBB (IntAct/BioGRID) [PMID 31980649]; TUBB2B (IntAct/BioGRID) [PMID 31980649].
PAK1 interacts with TUBB4B (IntAct/BioGRID) [PMID 31980649]; TUBB6 (IntAct/BioGRID) [PMID 31980649]; TUBB8 (IntAct/BioGRID) [PMID 31980649]; UBR5 (IntAct/BioGRID) [PMID 31980649]; USP16 (BioGRID) [PMID 35831314]; VAT1 (IntAct/BioGRID) [PMID 31980649]; WASF2 (HPRD) [PMID 11864573]; WDR26 (BioGRID) [PMID 27835684]; XPO1 (IntAct/BioGRID) [PMID 31980649]; YWHAG (IntAct/BioGRID/HPRD) [PMID 15324660, 20936779]; YWHAZ (IntAct/BioGRID) [PMID 20936779]; ZBTB18 (IntAct/BioGRID) [PMID 20936779]; ZC2HC1A (BioGRID) [PMID 35831314]; ZC3H7A (IntAct/BioGRID) [PMID 20936779]; ZHX1-C8orf76 (IntAct) [PMID 32814053]; ZNF418 (IntAct/BioGRID) [PMID 20936779]; ZNF444 (IntAct) [PMID 32814053]; ZNF823 (IntAct/BioGRID) [PMID 20936779]; ZNF83 (IntAct/BioGRID) [PMID 20936779].
PAK1 is in a complex with ARHGEF7 (CORUM) [PMID 11157752, 16944954, 18716323, 22179838]; GIT1 (CORUM) [PMID 16944954, 18716323, 22179838]; GIT2 (CORUM) [PMID 11157752]; PXN (CORUM) [PMID 16944954]; SCRIB (CORUM) [PMID 18716323, 22179838].